Malignant neoplasm of breast (part 2 of 2)
Homo sapiens, Enrichr library DisGeNET

Set type: genes associated with a disease
Resource: https://www.disgenet.org

Genes, continued:
MGLL, MGMT, MGP, MHS6, MIA, MIA2, MIB1, MICA, MICAL1, MICALL1, MICB, MICU1, MIEN1, MIER1, MIER3, MIF, MIIP, MIMS1, MIP, MIR100, MIR100HG, MIR101-2, MIR106B, MIR107, MIR10A,
MIR10B, MIR1193, MIR1207, MIR122, MIR1245A, MIR1258, MIR125A, MIR126, MIR127, MIR128-1, MIR128-2, MIR1290, MIR1297, MIR132, MIR133A1, MIR134, MIR135B, MIR137, MIR139, MIR140, MIR141, MIR142, MIR143, MIR144, MIR145,
MIR146A, MIR146B, MIR147A, MIR148A, MIR148B, MIR149, MIR150, MIR151A, MIR152, MIR155, MIR15A, MIR15B, MIR17, MIR17HG, MIR182, MIR183, MIR184, MIR185, MIR187, MIR18A, MIR18B, MIR190A, MIR190B, MIR191, MIR192,
MIR193A, MIR193B, MIR195, MIR196A2, MIR196B, MIR1972-2, MIR199A1, MIR199A2, MIR199B, MIR19A, MIR19B1, MIR200A, MIR200B, MIR200C, MIR202, MIR203A, MIR204, MIR205, MIR206, MIR208A, MIR20A, MIR20B, MIR21, MIR210, MIR211,
MIR212, MIR214, MIR219A1, MIR22, MIR221, MIR222, MIR223, MIR22HG, MIR23A, MIR23B, MIR24-2, MIR25, MIR26B, MIR27A, MIR27B, MIR296, MIR298, MIR29A, MIR29B1, MIR29B2, MIR29C, MIR300, MIR301A, MIR302A, MIR302B,
MIR302C, MIR30A, MIR30C1, MIR30C2, MIR30D, MIR30E, MIR31, MIR31HG, MIR3200, MIR320A, MIR323B, MIR326, MIR330, MIR335, MIR338, MIR339, MIR33A, MIR33B, MIR340, MIR342, MIR345, MIR346, MIR34A, MIR34B, MIR34C,
MIR362, MIR3646, MIR365A, MIR367, MIR372, MIR373, MIR374A, MIR374B, MIR375, MIR378A, MIR379, MIR382, MIR3908, MIR3923, MIR409, MIR421, MIR423, MIR424, MIR429, MIR4293, MIR448, MIR4484, MIR449A, MIR450B, MIR451A,
MIR452, MIR455, MIR4732, MIR484, MIR485, MIR486-1, MIR487A, MIR489, MIR491, MIR492, MIR494, MIR495, MIR496, MIR497, MIR498, MIR499A, MIR502, MIR503, MIR505, MIR506, MIR510, MIR519D, MIR520C, MIR526B, MIR542,
MIR562, MIR568, MIR569, MIR573, MIR574, MIR578, MIR584, MIR590, MIR592, MIR597, MIR600, MIR605, MIR608, MIR612, MIR621, MIR630, MIR638, MIR652, MIR655, MIR660, MIR661, MIR663A, MIR668, MIR671, MIR675,
MIR6861, MIR6875, MIR7-1, MIR7-2, MIR7-3, MIR708, MIR762, MIR873, MIR874, MIR9-1, MIR93, MIR934, MIR940, MIR944, MIR95, MIR96, MIR98, MIR99A, MIR99B, MIRLET7A2, MIRLET7B, MIRLET7C, MIRLET7E, MIRLET7G, MIRLET7I,
MKI67, MKNK1, MKNK2, MKS1, MLC1, MLF2, MLH1, MLH3, MLLT11, MLN, MLRL, MLXIP, MLXIPL, MME, MMP1, MMP10, MMP11, MMP12, MMP13, MMP14, MMP17, MMP2, MMP26, MMP3, MMP7,
MMP8, MMP9, MMRN1, MMUT, MNAT1, MNX1-AS1, MOK, MORF4L1, MOS, MOSPD1, MPC1, MPEG1, MPG, MPHOSPH10, MPLKIP, MPO, MPRIP, MPST, MPZL2, MR1, MRC1, MRC2, MRE11, MROH7, MRPL13,
MRPL19, MRPL28, MRPL36, MRPL41, MRPL58, MRPL9, MRPS22, MRPS23, MRPS28, MRPS30, MRPS7, MRTFA, MS4A1, MSC, MSH2, MSH3, MSH4, MSH6, MSI1, MSI2, MSLN, MSMB, MSN, MSRA, MSRB3,
MST1, MST1R, MSTO1, MSX1, MSX2, MT-CO1, MT-CO2, MT-ND5, MT1A, MT1B, MT1E, MT1F, MT1H, MT2A, MT3, MTA1, MTA2, MTA3, MTAP, MTBP, MTCO2P12, MTDH, MTG1, MTHFD2, MTHFR,
MTMR3, MTMR8, MTNR1A, MTNR1B, MTO1, MTOR, MTR, MTRR, MTSS1, MTTP, MTUS1, MTX1, MUC1, MUC15, MUC16, MUC17, MUC2, MUC3A, MUC3B, MUC4, MUC5B, MUC6, MUCL1, MUL1, MUS81,
MUSTN1, MUTYH, MVD, MVP, MXD1, MXI1, MYB, MYBBP1A, MYBL2, MYC, MYCBPAP, MYCL, MYCN, MYD88, MYDGF, MYEOV, MYH1, MYH10, MYH11, MYH2, MYH9, MYLIP, MYLK, MYO10, MYOCD,
MYOD1, MYOF, MYOM2, MYT1, MZF1, N4BP2, NAA10, NAA16, NAA25, NAB2, NAF1, NAMPT, NANOG, NANOS1, NAP1L1, NAT1, NAT2, NAV1, NBAT1, NBN, NBR1, NCAM1, NCAM2, NCBP2, NCKAP1,
NCKIPSD, NCOA1, NCOA2, NCOA3, NCOA4, NCOA6, NCOA7, NCOR1, NCOR2, NCSTN, NDC80, NDN, NDP, NDRG1, NDRG2, NDRG3, NDST1, NDUFA2, NDUFA3, NDUFA8, NDUFAF3, NDUFAF4, NDUFB3, NDUFB9, NDUFS3,
NDUFS4, NDUFS7, NEAT1, NECAB3, NECTIN1, NECTIN3, NECTIN4, NEDD4, NEDD8, NEDD9, NEFH, NEFL, NEFM, NEIL2, NEK2, NEK3, NEK8, NELFB, NELL2, NES, NET1, NEU1, NEURL1, NEUROD1, NF1,
NF2, NFAT5, NFATC2, NFATC4, NFE2L1, NFE2L2, NFIB, NFIC, NFIL3, NFKB1, NFKB2, NFKBIA, NFYA, NFYC, NGDN, NGF, NGFR, NHERF1, NHERF2, NHS, NID2, NIN, NINL, NIP7, NIPBL,
NISCH, NKD1, NKD2, NKILA, NKX3-1, NLE1, NLRC5, NLRP1, NLRP14, NLRP2, NLRP8, NLRP9, NMBR, NME1, NME1-NME2, NME2, NME8, NMI, NMU, NMUR2, NNMT, NOA1, NOD1, NOD2, NOG,
NOL3, NOL9, NOLC1, NONO, NOP14, NOP16, NOP2, NOP9, NORAD, NOS1, NOS1AP, NOS2, NOS3, NOTCH1, NOTCH2, NOTCH3, NOTCH4, NOX4, NPAS2, NPBWR1, NPC2, NPEPL1, NPEPPS, NPM1, NPNT,
NPRL2, NPTN, NPY, NPY5R, NQO1, NQO2, NR0B1, NR0B2, NR1D1, NR1H2, NR1H4, NR1I2, NR1I3, NR2C2, NR2E3, NR2F1, NR2F2, NR2F6, NR3C1, NR4A1, NR4A2, NR4A3, NR5A1, NR5A2, NR6A1,
NRAS, NRBF2, NRCAM, NRDC, NRF1, NRG1, NRG2, NRG3, NRG4, NRIP1, NRP1, NRP2, NSD2, NSD3, NSMCE2, NSUN2, NSUN5, NSUN6, NT5C2, NT5E, NTF3, NTF4, NTN1, NTN4, NTRK1,
NTRK3, NTS, NTSR1, NUAK1, NUCB2, NUCLEOLIN, NUDT2, NUDT5, NUMA1, NUMB, NUP133, NUP214, NUP62, NUP88, NUP98, NUPR1, NUS1, NUSAP1, NXT1, OAS3, OBP2A, OBSCN, OCA2, OCIAD1, OCLN,
ODAM, ODC1, OGA, OGFOD1, OGG1, OGT, OIP5, OLA1, OLIG2, OLR1, OPN1LW, OPN5, OPRM1, OPTN, OR10A4, OR12D3, OR1N1, ORAI1, ORAI3, OSBPL11, OSCP1, OSGIN1, OSM, OSMR, OSTC,
OTOF, OTOGL, OTUB1, OTUD4, OTX1, OTX2, OXSM, OXT, OXTR, P2RX5, P2RX7, P2RY2, P3H1, P3H2, P3H3, P4HA1, P4HA2, P4HB, PA2G4, PABPC1, PACC1, PADI1, PADI2, PADI3, PADI4,
PAEP, PAFAH1B1, PAG1, PAGR1, PAH, PAK1, PAK2, PAK4, PAK5, PAK6, PALB2, PALD1, PALLD, PAM, PANDAR, PANX1, PANX2, PAOX, PAPOLG, PAPPA, PAQR3, PARD3, PARG, PARK7, PARP1,
PARP2, PARP4, PARVB, PAWR, PAX2, PAX6, PAXIP1, PBK, PBOV1, PBRM1, PBX1, PBXIP1, PC, PCBP4, PCDH20, PCDH8, PCDHA@, PCDHB15, PCDHB@, PCDHG@, PCDHGB6, PCGF2, PCLAF, PCNA, PCNT,
PCP4, PCSK6, PCSK7, PDC, PDCD1, PDCD2, PDCD4, PDCD6, PDE2A, PDE5A, PDE8A, PDGFA, PDGFC, PDGFD, PDGFRA, PDGFRB, PDIA2, PDIA6, PDIK1L, PDK1, PDLIM1, PDLIM4, PDLIM5, PDLIM7, PDPK1,
PDPN, PDS5B, PDXP, PDZD4, PDZK1, PDZK1IP1, PEA15, PEAK1, PEBP1, PEBP4, PECAM1, PEG10, PEG3, PELP1, PEMT, PER1, PER2, PER3, PES1, PEX14, PF4, PFDN4, PFKFB3, PFKFB4, PFKM,
PFKP, PFN1, PFN2, PGBD3, PGC, PGF, PGK1, PGLS, PGP, PGPEP1, PGR, PGR-AS1, PGRMC1, PHACTR1, PHB1, PHB2, PHF2, PHF20L1, PHF7, PHGDH, PHKB, PHLDA1, PHLDA3, PHLPP1, PHLPP2,
PHRF1, PI3, PIAS1, PIAS3, PIBF1, PIEZO1, PIF1, PIGK, PIGS, PIGT, PIGU, PIH1D1, PIK3C2A, PIK3C2B, PIK3C3, PIK3CA, PIK3CB, PIK3CD, PIK3CG, PIK3R1, PIK3R2, PIK3R3, PIK3R4, PIM1, PIMREG,
PIN1, PINK1, PINX1, PIP, PIP5K1A, PIPOX, PITPNM1, PITX1, PITX2, PIWIL1, PIWIL2, PIWIL4, PKD1, PKD2L1, PKDREJ, PKIB, PKLR, PKM, PKMYT1, PLA2G10, PLA2G1B, PLA2G2A, PLA2G4A, PLA2G4C, PLA2G5,
PLA2G6, PLA2R1, PLAAT4, PLAC1, PLAG1, PLAGL1, PLAT, PLAU, PLAUR, PLB1, PLCB1, PLCB2, PLCD1, PLCD4, PLCG1, PLCG2, PLD1, PLD2, PLEK, PLEKHA8, PLEKHB1, PLEKHG6, PLG, PLK1, PLK3,
PLK4, PLOD1, PLOD2, PLP2, PLPP1, PLPP5, PLPPR5, PLS3, PLTP, PLXNB1, PMAIP1, PMEL, PMEPA1, PML, PMP22, PMS2, PNCK, PNKD, PNLIPRP1, PNO1, PNP, PNPLA2, POC1B-GALNT4, PODXL, POLB,
POLD1, POLD3, POLDIP2, POLG, POLH, POLI, POLL, POLQ, POLR2F, POMC, POMP, PON1, POP1, POR, POSTN, POT1, POTED, POTEF, POU1F1, POU2F1, POU2F3, POU4F2, POU5F1, PPA1, PPARA,
PPARD, PPARG, PPARGC1A, PPARGC1B, PPFIA1, PPHLN1, PPIA, PPIB, PPID, PPIF, PPIG, PPM1D, PPM1E, PPM1F, PPP1CA, PPP1R12B, PPP1R13L, PPP1R14C, PPP1R15B, PPP1R1A, PPP1R1B, PPP1R2C, PPP1R3A, PPP1R8, PPP1R9B,
PPP2CA, PPP2R1A, PPP2R1B, PPP2R2A, PPP2R2B, PPP2R5E, PPP3CA, PPP4C, PPT1, PR@, PRAME, PRAP1, PRB2, PRC1, PRCP, PRDM1, PRDM14, PRDM16, PRDM2, PRDX1, PRDX2, PRDX3, PRDX5, PRDX6, PREP,
PREX1, PREX2, PRG1, PRG2, PRG4, PRH2, PRICKLE3, PRIMA1, PRKAA1, PRKAA2, PRKAB1, PRKACA, PRKAG2, PRKAR1A, PRKCA, PRKCD, PRKCE, PRKCQ, PRKCZ, PRKD1, PRKDC, PRKG1, PRKN, PRL, PRLR,
PRM1, PRMT1, PRMT2, PRMT5, PRMT6, PRNP, PROCR, PRODH, PROM1, PROS1, PROX1, PRP4K, PRPF19, PRPF31, PRPF38B, PRPS1, PRRC2A, PRRG1, PRRT1, PRRT2, PRRX1, PRRX2, PRSS23, PRSS3, PRSS50,
PRSS55, PRSS8, PRTN3, PRUNE1, PSAP, PSAT1, PSC, PSD4, PSEN1, PSEN2, PSG2, PSG5, PSIP1, PSMA1, PSMB7, PSMC3, PSMC3IP, PSMC4, PSMD1, PSMD10, PSMD14, PSMD4, PSMD6, PSMD8, PSMD9,
PSME3, PSORS1C2, PTBP1, PTBP2, PTCH1, PTEN, PTENP1, PTGDS, PTGER2, PTGER4, PTGES, PTGES3, PTGFR, PTGIR, PTGIS, PTGS1, PTGS2, PTH, PTHLH, PTK2, PTK2B, PTK6, PTK7, PTMA, PTMAP4,
PTN, PTOV1, PTP4A1, PTP4A2, PTP4A3, PTPA, PTPN1, PTPN11, PTPN12, PTPN13, PTPN14, PTPN2, PTPN23, PTPN3, PTPN6, PTPRA, PTPRC, PTPRD, PTPRF, PTPRG, PTPRJ, PTPRK, PTPRM, PTPRN2, PTPRO,
PTPRU, PTRH2, PTTG1, PTTG1IP, PTX3, PURG, PUS1, PVR, PVT1, PWAR1, PWAR4, PXDC1, PXN, PYCARD, PYCR1, PYGM, PYGO2, PYHIN1, QPCT, QRSL1, QSOX1, RA5, RAB11A, RAB11FIP1, RAB11FIP3,
RAB1A, RAB1B, RAB21, RAB22A, RAB25, RAB27A, RAB27B, RAB2A, RAB31, RAB35, RAB3A, RAB3D, RAB3GAP1, RAB40B, RAB40C, RAB5A, RAB6A, RAB6B, RAB6C, RAB8A, RABGEF1, RABL6, RAC1, RAC2, RAC3,
RACGAP1, RACK1, RAD1, RAD17, RAD21, RAD23B, RAD50, RAD51, RAD51B, RAD51C, RAD51D, RAD52, RAD54L, RAD9A, RAF1, RAG2, RAI2, RALBP1, RALGAPB, RALY, RALYL, RAN, RANBP1, RANBP9, RAP1A,
RAP1B, RAP1GAP, RAP1GDS1, RAP2A, RAP2B, RAPGEF3, RAPGEF6, RAPH1, RARA, RARB, RARG, RARS1, RASA1, RASAL2, RASD1, RASGRF1, RASGRF2, RASGRP3, RASL10B, RASSF1, RASSF10, RASSF2, RASSF3, RASSF7, RB1,
RB1CC1, RBBP4, RBBP6, RBBP7, RBBP8, RBCK1, RBFOX2, RBL1, RBL2, RBM10, RBM14, RBM14-RBM4, RBM3, RBM38, RBM39, RBM4, RBM45, RBM5, RBMS3, RBMY1A1, RBMY1D, RBMY2DP, RBP1, RBP2, RBPJ,
RCAN3, RCC1, RCE1, RCHY1, RECK, RECQL, RECQL4, RECQL5, REG1A, REL, RELA, RELB, RELN, REN, REPS2, RERG, RERGL, REST, RET, RETN, REV3L, REXO4, RFC1, RFC2, RFC3,
RFC4, RFX1, RFX2, RGCC, RGL1, RGMB, RGN, RGS17, RGS2, RGS3, RGS4, RGS6, RGS8, RGSL1, RHAG, RHBDD2, RHBDF1, RHBDF2, RHD, RHNO1, RHOA, RHOB, RHOBTB2, RHOC, RHOD,
RHOQ, RIBC2, RICTOR, RIEG2, RIF1, RIMS2, RIN1, RINT1, RIPK1, RIPK2, RIPK3, RITA1, RLN1, RLN2, RMC1, RMND1, RMRP, RNASE3, RNASEL, RND1, RNF11, RNF115, RNF146, RNF149, RNF168,
RNF182, RNF19A, RNF2, RNF20, RNF31, RNF41, RNF5, RNF6, RNH1, RNR4, RNU1-1, RNU1-4, RNU2-1, RNY1, RO60, ROBO1, ROCK1, ROCK2, ROM1, ROPN1L, ROR1, RORA, RORC, ROS1, RPA2,
RPAIN, RPAP1, RPE65, RPGR, RPH3AL, RPL13, RPL13A, RPL17, RPL19, RPL23A, RPL24, RPL31, RPL36A, RPL39, RPL7A, RPLP0, RPN2, RPRD1A, RPS14, RPS27, RPS27A, RPS3, RPS4X, RPS6, RPS6KA1,
RPS6KA2, RPS6KA3, RPS6KA5, RPS6KA6, RPS6KB1, RPS6KB2, RPS7, RPS8, RPS9, RPSA, RRAD, RRAS, RRAS2, RRM1, RRM2, RRM2B, RRP1B, RRP9, RRS1, RSF1, RSPO3, RSU1, RTCA, RTKN, RTL10,
RTN1, RTN4, RTP1, RTP4, RTRAF, RUFY1, RUNX1, RUNX1T1, RUNX2, RUNX3, RUSF1, RUVBL1, RXRA, RXRB, RYR3, S100A1, S100A10, S100A11, S100A12, S100A14, S100A16, S100A2, S100A4, S100A6, S100A7,
S100A7A, S100A8, S100A9, S100B, S1PR1, S1PR2, S1PR3, S1PR4, SACK1A, SACK1B, SACK1D, SACK1F, SACM1L, SAE1, SAFB, SAGE1, SAI1, SALL1, SALL4, SARDH, SARS1, SARS2, SART1, SART3, SASH1,
SAT1, SAT2, SATB1, SBNO1, SCAF1, SCAF11, SCAI, SCARA3, SCARB1, SCARF2, SCD, SCGB1A1, SCGB1D2, SCGB2A1, SCGB2A2, SCGB3A1, SCGB3A2, SCN1B, SCN5A, SCNN1A, SCNN1B, SCP2, SCPEP1, SCRIB, SCUBE2,
SDC1, SDC2, SDC3, SDC4, SDCBP, SDF2, SDF4, SDHA, SDHC, SEC14L2, SEC14L3, SEC16A, SEL1L, SELE, SELENBP1, SELENOF, SELENOP, SELP, SEM1, SEMA3A, SEMA3C, SEMA3F, SEMA4C, SEMA4D, SEMA5B,
SEMA6A, SEMA6B, SENP1, SERPINA1, SERPINA13P, SERPINA3, SERPINA4, SERPINA5, SERPINB2, SERPINB3, SERPINB4, SERPINB5, SERPINB6, SERPINB9, SERPINE1, SERPINE2, SERPINF1, SERPINH1, SERTAD1, SESN2, SET, SETBP1, SETD2, SETD7, SF3B1,
SF3B3, SFN, SFR1, SFRP1, SFRP2, SFRP5, SGCG, SGK1, SGK3, SGSM3, SH2B3, SH2D1A, SH2D3A, SH2D3C, SH3BP4, SH3GL1, SH3GLB1, SH3KBP1, SH3RF1, SHARPIN, SHBG, SHC1, SHC3, SHH, SHMT1,
SHMT2, SHOX2, SHROOM2, SIAH1, SIAH1P1, SIAH2, SIGMAR1, SIK1, SIK3, SIM1, SIM2, SIN3A, SIN3B, SIPA1, SIPA1L1, SIRPA, SIRT1, SIRT2, SIRT3, SIRT6, SIRT7, SIVA1, SIX1, SIX2, SIX4,
SKA2, SKAP1-AS2, SKI, SKIC2, SKP2, SLAMF1, SLC11A1, SLC12A3, SLC12A6, SLC12A7, SLC12A9, SLC13A2, SLC13A5, SLC16A1, SLC16A3, SLC16A4, SLC17A5, SLC17A6, SLC18A1, SLC19A1, SLC19A2, SLC19A3, SLC1A5, SLC20A1, SLC22A1,
SLC22A16, SLC22A3, SLC22A5, SLC22A9, SLC23A2, SLC25A16, SLC25A20, SLC25A21, SLC25A3, SLC25A37, SLC25A41, SLC25A43, SLC25A5, SLC25A51, SLC25A52, SLC26A2, SLC26A4, SLC27A2, SLC28A1, SLC2A1, SLC2A10, SLC2A12, SLC2A14, SLC2A2, SLC2A3,
SLC2A4, SLC2A4RG, SLC2A5, SLC30A2, SLC33A1, SLC34A2, SLC35A2, SLC35A4, SLC36A1, SLC37A1, SLC38A1, SLC38A3, SLC38A6, SLC39A10, SLC39A12, SLC39A6, SLC39A7, SLC39A9, SLC3A1, SLC40A1, SLC44A1, SLC48A1, SLC4A11, SLC4A7, SLC52A1,
SLC52A2, SLC5A5, SLC5A6, SLC5A8, SLC67A1, SLC67A2, SLC6A14, SLC6A2, SLC6A3, SLC6A4, SLC6A5, SLC6A8, SLC7A1, SLC7A10, SLC7A11, SLC7A7, SLC8A3, SLC9A1, SLC9A2, SLCO1A2, SLCO1B1, SLCO1B3, SLCO2A1, SLCO2B1, SLCO3A1,
SLCO4A1, SLCO5A1, SLCO6A1, SLFN11, SLIT2, SLIT3, SLK, SLN, SLPI, SLURP1, SLX4, SMAD1, SMAD2, SMAD3, SMAD4, SMAD7, SMARCA1, SMARCA4, SMARCA5, SMARCAL1, SMARCC1, SMARCD1, SMARCD3, SMARCE1, SMC1A,
SMC4, SMC6, SMG1, SMN1, SMN2, SMO, SMOX, SMPD2, SMPD3, SMR3B, SMUG1, SMURF1, SMURF2, SMYD3, SMYD4, SMYD5, SNAI1, SNAI2, SNAPC1, SNCA, SNCG, SND1, SNHG15, SNHG16, SNORD14B,
SNORD14C, SNORD14D, SNORD14E, SNORD15A, SNORD35B, SNORD44, SNRPD1, SNRPN, SNTA1, SNW1, SOAT1, SOCS1, SOCS2, SOCS3, SOD1, SOD2, SOD3, SORBS1, SORCS1, SORL1, SORT1, SOS1, SOSTDC1, SOX10, SOX11,
SOX17, SOX18, SOX2, SOX2-OT, SOX4, SOX7, SOX9, SP1, SP110, SPACA9, SPAG6, SPAG8, SPAG9, SPAM1, SPARC, SPAST, SPATA2, SPATA21, SPDEF, SPDYA, SPECC1, SPEN, SPG21, SPG7, SPHK1,
SPHK2, SPINK1, SPINT1, SPINT2, SPN, SPOCD1, SPOP, SPP1, SPPL3, SPRR1A, SPRR2A, SPRY1, SPRY2, SPRY4-IT1, SPSB1, SPTAN1, SPTLC1, SPZ1, SQLE, SQSTM1, SRA1, SRARP, SRC, SRCIN1, SRD5A1,
SRD5A2, SREBF1, SREBF2, SRGAP2, SRGAP3, SRGN, SRI, SRM, SRMS, SRPK1, SRRM2, SRSF1, SRSF3, SRSF5, SRXN1, SRY, SSAV1, SSNA1, SSR1, SSRP1, SST, SSTR1, SSTR2, SSTR3, SSTR4,
SSTR5, SSX2, SSX2B, ST14, ST18, ST2, ST3GAL1, ST6GALNAC1, ST6GALNAC2, ST6GALNAC5, ST7, ST8SIA1, ST8SIA2, STAG1, STAP2, STARD10, STARD13, STARD3, STARD8, STAT1, STAT2, STAT3, STAT4, STAT5A, STAT5B,
STAT6, STC1, STC2, STEAP1, STIM1, STIM2, STING1, STK11, STK17B, STK25, STK3, STK39, STK4, STMN1, STMN3, STPG1, STRAP, STRBP, STS, STUB1, STX12, STX18, STX1A, STX5, STXBP4,
SUB1, SUGP1, SULF1, SULF2, SULT1A1, SULT1A2, SULT1C2, SULT1E1, SULT2A1, SULT4A1, SUMO1, SUMO2, SUMO3, SUPT20H, SURF1, SUSD2, SUSD3, SUSD4, SUV39H1, SUV39H2, SUZ12, SYCE1L, SYCP1, SYK, SYN1,
SYNE1, SYNE2, SYNJ2, SYNJ2BP, SYNM, SYNPO, SYT1, SYT3, SYVN1, TAAR5, TAB2, TAC1, TACC1, TACC2, TACR1, TACSTD2, TADA3, TAF8, TAFA4, TAFAZZIN, TAGLN2, TAL1, TAM, TANC2, TANK,
TAOK3, TAP2, TARDBP, TAS2R13, TAS2R38, TAS2R64P, TAT, TAX1BP1, TBC1D3, TBC1D9, TBC1D9B, TBK1, TBL1X, TBL1XR1, TBL1Y, TBP, TBPL1, TBX1, TBX2, TBX3, TBXA2R, TBXAS1, TCEA1, TCEA2, TCEA3,
TCF20, TCF21, TCF3, TCF4, TCF7, TCF7L1, TCF7L2, TCHP, TCIM, TCL1A, TCL1B, TCP1, TDO2, TEC, TECTA, TEK, TEKT4, TENM1, TENM3, TENT5A, TEP1, TERC, TERF1, TERF2, TERF2IP,
TERT, TES, TESC, TESK1, TET1, TET2, TET3, TEX101, TEX14, TF, TFAM, TFAP2A, TFAP2C, TFAP2D, TFDP1, TFF1, TFF2, TFF3, TFPI, TFPI2, TFRC, TGFA, TGFB1, TGFB2, TGFB3,
TGFBI, TGFBR1, TGFBR2, TGFBR3, TGM2, TGM7, THAP10, THBS1, THBS2, THBS3, THEM4, THEMIS2, THOC1, THOC5, THOP1, THRA, THRB, THRSP, THY1, TIAL1, TIAM1, TICAM1, TICAM2, TIE1, TIMELESS,
TIMM17A, TIMM50, TIMM8A, TIMP1, TIMP2, TIMP3, TIMP4, TINAGL1, TIPARP, TIPE2, TIPE3, TIPIN, TIPRL, TJP1, TK1, TKTL1, TLE1, TLE3, TLE4, TLK2, TLL1, TLN1, TLR1, TLR10, TLR2,
TLR3, TLR4, TLR5, TLR9, TM4SF1, TM6SF1, TM7SF2, TMBIM6, TMED1, TMED10, TMED5, TMED7, TMED7-TICAM2, TMEFF1, TMEFF2, TMEM125, TMEM132D, TMEM132E, TMEM14C, TMEM158, TMEM161A, TMEM219, TMEM25, TMEM33, TMEM39A,
TMEM43, TMEM45A, TMEM54, TMEM70, TMEM88, TMEM8B, TMOD1, TMOD4, TMPO, TMPRSS11D, TMPRSS13, TMPRSS3, TMPRSS6, TMTC4, TMX2, TNC, TNF, TNFAIP1, TNFAIP2, TNFAIP3, TNFAIP8, TNFRSF10A, TNFRSF10B, TNFRSF10D, TNFRSF11A,
TNFRSF11B, TNFRSF12A, TNFRSF13C, TNFRSF14, TNFRSF18, TNFRSF1A, TNFRSF1B, TNFRSF25, TNFRSF8, TNFRSF9, TNFSF10, TNFSF11, TNFSF12, TNFSF12-TNFSF13, TNFSF13B, TNFSF14, TNIK, TNIP1, TNK2, TNKS, TNKS2, TNMD, TNNC1, TNP1, TNS1,
TNS3, TOB1, TOP1, TOP2A, TOP3A, TOR1AIP1, TOX, TOX3, TP53, TP53AIP1, TP53BP1, TP53BP2, TP53I3, TP53INP1, TP53INP2, TP63, TP73, TPD52, TPD52L1, TPI1, TPM1, TPM2, TPM4, TPT1, TPTE,
TPTEP2-CSNK1E, TPX2, TRA, TRADD, TRAF1, TRAF2, TRAF4, TRAF6, TRAM1, TRAP1, TRAPPC12, TRAPPC8, TRAPPC9, TRAT1, TRBV20OR9-2, TREM1, TREML1, TRERF1, TRH, TRIB3, TRIM13, TRIM16, TRIM21, TRIM23, TRIM24,
TRIM25, TRIM28, TRIM29, TRIM37, TRIM44, TRIM46, TRIM62, TRIML1, TRIO, TRIP10, TRIP13, TRIP4, TRIT1, TRMT10A, TRMT2A, TRPC1, TRPC4, TRPC5, TRPM2, TRPM5, TRPM7, TRPM8, TRPS1, TRPV1, TRPV6,
TSACC, TSC1, TSC2, TSC22D4, TSG101, TSGA10, TSHZ1, TSHZ2, TSHZ3, TSLP, TSPAN1, TSPAN13, TSPAN4, TSPO, TSPY1, TSPY10, TSPY3, TSPY4, TSPYL5, TTC3, TTC4, TTK, TTN, TTR, TUBA1B,
TUBB, TUBB3, TUBB4B, TUBG1, TUG1, TUSC2, TWF1, TWIST1, TWIST2, TWSG1, TXN, TXN2, TXNDC15, TXNDC5, TXNIP, TXNRD1, TXNRD2, TYK2, TYMP, TYMS, TYR, TYRP1, TYW2, UBA2, UBASH3B,
UBC, UBE2B, UBE2C, UBE2D3, UBE2E2, UBE2I, UBE2K, UBE2L6, UBE2S, UBE2T, UBE3A, UBQLN1, UBR4, UBR5, UCA1, UCHL1, UCMA, UCN, UCP1, UCP2, UFM1, UGCG, UGT1A, UGT1A1, UGT1A10,
UGT1A6, UGT1A8, UGT1A9, UGT2B15, UGT2B17, UGT2B4, UGT2B7, UGT8, UHRF1, UHRF2, UIMC1, ULK1, UMPS, UNC45A, UNC45B, UPK1B, UPP1, UPRT, UQCC1, UQCRFS1, USE1, USF1, USF2, USP13, USP17L2,
USP2, USP22, USP28, USP32, USP33, USP4, USP44, USP54, USP6, USP7, USP9X, USPL1, UTP20, UTRN, UTS2, UTS2R, UVRAG, UXT, VAMP7, VANGL1, VANGL2, VAPB, VASH2, VASP, VAT1,
VAV1, VAV2, VAV3, VCAM1, VCAN, VCP, VDAC1, VDR, VEGFA, VEGFB, VEGFC, VEGFD, VEZF1, VGLL1, VHL, VHLL, VIM, VIP, VIPR1, VMA12, VMP1, VPS13B, VPS39, VPS4B, VPS51,
VPS72, VRK1, VRK2, VTA1, VTCN1, VTN, VWF, WARS1, WAS, WASF1, WASF3, WASL, WBP2, WBP4, WDCP, WDHD1, WDR20, WDR26, WDR3, WDR5, WDR53, WDR77, WDR88, WEE1, WFDC1,
WIF1, WIPF1, WLS, WNK1, WNT1, WNT10B, WNT11, WNT2, WNT3, WNT3A, WNT4, WNT5A, WNT5B, WNT6, WNT7B, WRAP53, WRN, WT1, WWC1, WWOX, WWP1, WWTR1, XBP1, XBP1P1, XCL1,
XDH, XIAP, XIRP1, XIST, XK, XPA, XPC, XPO1, XPR1, XRCC1, XRCC2, XRCC3, XRCC4, XRCC5, XRCC6, XRCC6P5, YAP1, YARS1, YBX1, YBX3, YKT6, YME1L1, YPEL2, YPEL3, YWHAE,
YWHAG, YWHAZ, YY1, YY1AP1, YY2, ZACN, ZAR1L, ZBED1, ZBP1, ZBTB10, ZBTB24, ZBTB3, ZBTB32, ZBTB35, ZBTB4, ZBTB7A, ZC3H11A, ZC3H12A, ZCCHC14, ZDHHC4, ZDHHC5, ZEB1, ZEB2, ZFAS1, ZFHX3,
ZFP36, ZFP36L1, ZFP36L2, ZFP64, ZFP82, ZFX, ZFYVE26, ZFYVE9, ZHX2, ZMIZ1, ZMYND11, ZNF217, ZNF22, ZNF236, ZNF24, ZNF25, ZNF277, ZNF281, ZNF300, ZNF318, ZNF32, ZNF326, ZNF331, ZNF35, ZNF350,
ZNF365, ZNF366, ZNF395, ZNF398, ZNF410, ZNF423, ZNF432, ZNF436, ZNF438, ZNF469, ZNF532, ZNF541, ZNF546, ZNF569, ZNF644, ZNF646, ZNF652, ZNF654, ZNF667-AS1, ZNF668, ZNF703, ZNF75A, ZNHIT2, ZNRD2, ZSCAN1,
ZWINT, ZYX
